GO term: methionine adenosyltransferase complex
Species: Aspergillus nidulans FGSC A4
Database: Gene Ontology annotations
Description: A multimeric enzyme complex composed of variable numbers of catalytic alpha subunits, and noncatalytic beta subunits. The beta subunits are believed to have a regulatory function. The enzyme complex catalyzes the synthesis of S-adenosylmethionine (AdoMet), which is the major methyl group donor, participating in the methylation of proteins, DNA, RNA, phospholipids, and other small molecules.
Identifier: GO:0048269
Synonyms: MAT complex
Parent terms: is a intracellular protein-containing complex; is a transferase complex
Aspect: cellular component
Evidence codes: IBA biological aspect of ancestor

Genes annotated directly (1):
- ANIA_08032 (dTDP-4-dehydrorhamnose reductase family protein): part of, IBA
